Organism: Xenopus laevis
Source: Alliance of Genome Resources disease annotations
Evidence codes: IEA electronic annotation

Associated genes (44):
- cyp19a1.L (cytochrome P450 family 19 subfamily A member 1 L homeolog): implicated via orthology, IEA based on CYP19A1 (Hsa)
- mmp14.S (matrix metallopeptidase 14 S homeolog): implicated via orthology, IEA based on MMP14 (Hsa)
- foxa1.L (forkhead box A1 L homeolog): marker via orthology, IEA based on FOXA1 (Hsa)
- mmp9.2.S (matrix metallopeptidase 9 gene 2 S homeolog): marker via orthology, IEA based on MMP9 (Hsa)
- mmp9.S (matrix metallopeptidase 9 gene 1 S homeolog): marker via orthology, IEA based on MMP9 (Hsa)
- gpx3.L (glutathione peroxidase 3 L homeolog): implicated via orthology, IEA based on GPX3 (Hsa)
- mmp1.L (matrix metallopeptidase 1 L homeolog): implicated via orthology, IEA based on MMP1 (Hsa)
- grb7.S (growth factor receptor bound protein 7 S homeolog): implicated via orthology, IEA based on GRB7 (Hsa)
- cyp24a1.L (cytochrome P450 family 24 subfamily A member 1 L homeolog): marker via orthology, IEA based on CYP24A1 (Hsa)
- casp8.L (caspase 8 L homeolog): implicated via orthology, IEA based on CASP8 (Hsa)
- grb7.L (growth factor receptor bound protein 7 L homeolog): implicated via orthology, IEA based on GRB7 (Hsa)
- cyp24a1.S (cytochrome P450 family 24 subfamily A member 1 S homeolog): marker via orthology, IEA based on CYP24A1 (Hsa)
- ctsb.L (cathepsin B L homeolog): marker via orthology, IEA based on CTSB (Hsa)
- arid1a.S (AT-rich interaction domain 1A S homeolog): marker via orthology, IEA based on ARID1A (Hsa)
- cdc5l.L (cell division cycle 5 like L homeolog): marker via orthology, IEA based on CDC5L (Hsa)
- foxa1.S (forkhead box A1 S homeolog): marker via orthology, IEA based on FOXA1 (Hsa)
- kdr.S (kinase insert domain receptor S homeolog): implicated via orthology, IEA based on KDR (Hsa)
- fas.S (Fas cell surface death receptor S homeolog): marker via orthology, IEA based on FAS (Hsa)
- mmp1.S (matrix metallopeptidase 1 S homeolog): implicated via orthology, IEA based on MMP1 (Hsa)
- bcl2.S (B-cell CLL/lymphoma 2 S homeolog): implicated via orthology, IEA based on BCL2 (Hsa)
- foxp1.L (forkhead box P1 L homeolog): implicated via orthology, IEA based on FOXP1 (Hsa)
- gstm1.S (glutathione S-transferase mu 1 S homeolog): implicated via orthology, IEA based on GSTM1 (Hsa)
- gstt1.L (glutathione S-transferase theta 1 L homeolog): implicated via orthology, IEA based on GSTT1 (Hsa)
- kdr.L (kinase insert domain receptor L homeolog): implicated via orthology, IEA based on KDR (Hsa)
- vdr.S (vitamin D receptor S homeolog): implicated via orthology, IEA based on VDR (Hsa)
- ercc1.L (excision repair cross-complementation group 1 L homeolog): implicated via orthology, IEA based on ERCC1 (Hsa)
- ptgs2.S (prostaglandin-endoperoxide synthase 2S homeolog): marker via orthology, IEA based on PTGS2 (Hsa)
- mmp9.2.L (matrix metallopeptidase 9 gene 2 L homeolog): marker via orthology, IEA based on MMP9 (Hsa)
- nos3.L (nitric oxide synthase 3 L homeolog): implicated via orthology, IEA based on NOS3 (Hsa)
- emx2.L (empty spiracles homeobox 2 L homeolog): marker via orthology, IEA based on EMX2 (Hsa)
- gpx3.S (glutathione peroxidase 3 S homeolog): implicated via orthology, IEA based on GPX3 (Hsa)
- mmp14.L (matrix metallopeptidase 14 L homeolog): implicated via orthology, IEA based on MMP14 (Hsa)
- mmp3.L (matrix metallopeptidase 3 L homeolog): implicated via orthology, IEA based on MMP3 (Hsa)
- vdr.L (vitamin D receptor L homeolog): implicated via orthology, IEA based on VDR (Hsa)
- bcl2.L (B-cell CLL/lymphoma 2 L homeolog): implicated via orthology, IEA based on BCL2 (Hsa)
- foxp1.S (forkhead box P1 S homeolog): implicated via orthology, IEA based on FOXP1 (Hsa)
- emx2.S (empty spiracles homeobox 2 S homeolog): marker via orthology, IEA based on EMX2 (Hsa)
- becn1.L (beclin 1, autophagy related L homeolog): marker via orthology, IEA based on BECN1 (Hsa)
- abl1.S (ABL proto-oncogene 1, non-receptor tyrosine kinase S homeolog): implicated via orthology, IEA based on ABL1 (Hsa)
- ptgs2.L (prostaglandin-endoperoxide synthase 2 L homeolog): marker via orthology, IEA based on PTGS2 (Hsa)
- abl1.L (ABL proto-oncogene 1, non-receptor tyrosine kinase L homeolog): implicated via orthology, IEA based on ABL1 (Hsa)
- ctsb.S (cathepsin B S homeolog): marker via orthology, IEA based on CTSB (Hsa)
- arid1a.L (AT-rich interaction domain 1A L homeolog): marker via orthology, IEA based on ARID1A (Hsa)
- cdc5l.S (cell division cycle 5 like S homeolog): marker via orthology, IEA based on CDC5L (Hsa)

Further genes annotated to more specific terms (4):
gpx7.L, cyp26a1.L, cyp26a1.S, gpx7.S

Disease: esophagus adenocarcinoma
An esophageal carcinoma that derives from epithelial cells of glandular origin.
Identifier: DOID:4914
Synonyms: adenocarcinoma of esophagus; esophageal adenocarcinoma; oesophageal adenocarcinoma
Parent terms: is a esophageal carcinoma; is a adenocarcinoma; is a Esophageal Neoplasms
Child terms with annotated genes: Barrett's adenocarcinoma (6)
